glucocorticoid-induced osteoporosis
Rattus norvegicus, Rat Genome Database disease ontology annotations

An osteoporosis caused by chronic glucocorticoid use. Glucocorticoids impair the replication, differentiation and function of osteoblasts and induce the apoptosis of mature osteoblasts and osteocytes; the also favor osteoclastogenesis leading to an increase in bone resorption.

Identifier: DOID:0060343
Parent terms: is a osteoporosis
Evidence codes: IEP expression pattern

Genes annotated directly (1):
- Runx2 (RUNX family transcription factor 2): treatment, IEP PMID:28363435
